Organism: Sus scrofa
Source: Gene Ontology annotations
Aspect: biological process
Evidence codes: IBA biological aspect of ancestor; IEA electronic annotation; ISS sequence or structural similarity

Genes annotated directly (5):
- IL18R1 (interleukin 18 receptor 1): involved in, IBA; IEA
- IL18 (interleukin 18): involved in, IEA; ISS
- PIK3R1 (phosphoinositide-3-kinase regulatory subunit 1): involved in, IEA
- IL18RAP (interleukin 18 receptor accessory protein): involved in, IBA; IEA
- PDGFB (platelet derived growth factor subunit B): involved in, IEA

GO term: interleukin-18-mediated signaling pathway
The series of molecular signals initiated by interleukin-18 binding to its receptor on the surface of a target cell, and ending with the regulation of a downstream cellular process, e.g. transcription.
Identifier: GO:0035655
Synonyms: interleukin-18-mediated signalling pathway
Parent terms: is a cytokine-mediated signaling pathway; part of cellular response to interleukin-18
